GOBP_MONOCARBOXYLIC_ACID_BIOSYNTHETIC_PROCESS
Homo sapiens, MSigDB 2026.2.Hs, GO biological process

monocarboxylic acid biosynthetic process

Exact source: GO:0072330

Members (221):
ABCB11, ABCD1, ABCD2, ABCD3, ABHD1, ABHD2, ABHD3, ACACA, ACACB, ACADL, ACADVL, ACLY, ACMSD, ACOT4, ACOT7, ACOT8, ACOX2, ACSBG1, ACSBG2, ACSF3, ACSL4, ACSM1, ACSM2A, ACSM2B, ACSM3,
ACSM4, ACSM5, ACSM6, ACSS1, ACSS2, AKR1C3, AKR1C4, AKR1D1, ALDH1A1, ALDH1A2, ALDH1A3, ALOX12, ALOX12B, ALOX15, ALOX15B, ALOX5, ALOXE3, AMACR, ANGPTL4, AOX1, APOA4, APOA5, APOC1, APOC2, APOC3,
ASAH2, AVP, AVPR1A, BAAT, BRCA1, CBR1, CBR4, CD74, CEACAM1, CES1, COP1, CTHRC1, CYP1A1, CYP1A2, CYP27A1, CYP2C8, CYP2C9, CYP2D6, CYP2E1, CYP39A1, CYP3A4, CYP46A1, CYP7A1, CYP7B1, CYP8B1,
DAGLB, DCAF5, DECR2, DEGS1, DHRS3, DHRS9, EDN1, EDN2, EHHADH, EIF6, ELOVL1, ELOVL2, ELOVL3, ELOVL4, ELOVL5, ELOVL6, ELOVL7, ERLIN1, ERLIN2, FABP5, FADS1, FADS2, FADS2B, FADS3, FASN,
FGF19, FGFR4, GAMT, GATM, GIP, GPIHBP1, GPX4, GSTM1, GSTM2, GSTM4, GSTP1, HACD1, HACD2, HACD3, HACD4, HOGA1, HPGDS, HSD17B10, HSD17B12, HSD17B4, HSD17B8, HSD3B7, HTD2, IL1B, KAT2B,
KIF12, KLHL25, KMO, LIAS, LIPC, LIPG, LIPT2, LPGAT1, LPL, LTC4S, MCAT, ME3, MID1IP1, MIF, MIR132, MIR182, MIR185, MIR204, MIR30C1, MIR33A, MIR342, MIR548P, MIR766, MIR96, MLXIPL,
MLYCD, MTHFD1L, MTHFD2, NDUFAB1, NME1, NR1D1, NR1H2, NR1H3, NR1H4, OLAH, OSBP, OSBPL1A, OSBPL2, OSBPL3, OSBPL6, OSBPL7, OSBPL9, OXSM, PARK7, PCK2, PDK4, PECR, PER2, PIBF1, PKLR,
PKM, PLA2G10, PLA2G1B, PLA2G3, PLA2G4A, PLAA, PNLIP, PNLIPRP1, PNLIPRP2, PNLIPRP3, PNPLA8, PRMT3, PROX1, PRXL2B, PTGDS, PTGES, PTGES2, PTGES3, PTGIS, PTGS1, PTGS2, RBP1, RDH10, SCD, SCD5,
SCP2, SDS, SHMT2, SIGMAR1, SIRT1, SIRT2, SLC27A2, SLC27A5, SLC45A3, SRR, STAR, STARD4, TBXAS1, TECR, TECRL, TMEM135, TRIB3, UBR4, VDAC1, WDTC1, XBP1
